Organism: Homo sapiens
Source: miEAA, miRBase Seed family mature

microRNAs (1):
- hsa-miR-4761-3p

microRNA set: AGGGCAU
